microRNA set: myelin sheath (GO:0043209)
Species: Mus musculus
Database: miEAA, GO Annotations indirect mature

microRNAs (211):
mmu-let-7b-5p, mmu-miR-105, mmu-miR-10a-5p, mmu-miR-10b-5p, mmu-miR-1187, mmu-miR-1190, mmu-miR-1192, mmu-miR-1195, mmu-miR-1198-5p, mmu-miR-122-5p, mmu-miR-124-3p, mmu-miR-127-3p, mmu-miR-127-5p, mmu-miR-129-1-3p, mmu-miR-129-2-3p, mmu-miR-129-5p, mmu-miR-133a-3p, mmu-miR-134-5p, mmu-miR-136-5p, mmu-miR-139-5p, mmu-miR-141-3p, mmu-miR-148a-3p, mmu-miR-148b-3p, mmu-miR-149-5p, mmu-miR-150-5p,
mmu-miR-152-3p, mmu-miR-153-3p, mmu-miR-155-5p, mmu-miR-15a-5p, mmu-miR-16-5p, mmu-miR-17-5p, mmu-miR-181a-5p, mmu-miR-181b-5p, mmu-miR-182-3p, mmu-miR-1843a-5p, mmu-miR-186-5p, mmu-miR-1892, mmu-miR-1896, mmu-miR-1904, mmu-miR-190a-5p, mmu-miR-1912-3p, mmu-miR-1927, mmu-miR-1930-5p, mmu-miR-1933-3p, mmu-miR-1955-5p, mmu-miR-195a-5p, mmu-miR-1960, mmu-miR-19a-3p, mmu-miR-19b-3p, mmu-miR-1a-3p,
mmu-miR-204-5p, mmu-miR-208a-5p, mmu-miR-210-3p, mmu-miR-218-5p, mmu-miR-21a-5p, mmu-miR-22-3p, mmu-miR-223-3p, mmu-miR-24-3p, mmu-miR-26a-5p, mmu-miR-28a-5p, mmu-miR-290a-5p, mmu-miR-291a-3p, mmu-miR-292a-5p, mmu-miR-294-3p, mmu-miR-295-3p, mmu-miR-297a-5p, mmu-miR-297b-3p, mmu-miR-297b-5p, mmu-miR-297c-5p, mmu-miR-301b-3p, mmu-miR-302a-3p, mmu-miR-302b-3p, mmu-miR-302d-3p, mmu-miR-3058-5p, mmu-miR-3061-3p,
mmu-miR-3064-5p, mmu-miR-3065-5p, mmu-miR-3071-5p, mmu-miR-3072-3p, mmu-miR-3074-5p, mmu-miR-3076-5p, mmu-miR-3082-5p, mmu-miR-3085-3p, mmu-miR-3089-5p, mmu-miR-3090-3p, mmu-miR-3098-3p, mmu-miR-30a-5p, mmu-miR-30b-5p, mmu-miR-30c-5p, mmu-miR-30d-5p, mmu-miR-30e-5p, mmu-miR-3100-3p, mmu-miR-3100-5p, mmu-miR-3102-3p, mmu-miR-3105-3p, mmu-miR-3109-3p, mmu-miR-3110-5p, mmu-miR-323-3p, mmu-miR-324-3p, mmu-miR-324-5p,
mmu-miR-329-3p, mmu-miR-330-5p, mmu-miR-335-3p, mmu-miR-339-5p, mmu-miR-340-5p, mmu-miR-344d-3p, mmu-miR-344e-3p, mmu-miR-345-3p, mmu-miR-3470a, mmu-miR-3473c, mmu-miR-3473d, mmu-miR-34a-5p, mmu-miR-34b-5p, mmu-miR-34c-5p, mmu-miR-362-3p, mmu-miR-362-5p, mmu-miR-363-5p, mmu-miR-375-3p, mmu-miR-384-3p, mmu-miR-384-5p, mmu-miR-3967, mmu-miR-410-3p, mmu-miR-411-3p, mmu-miR-425-5p, mmu-miR-429-3p,
mmu-miR-431-5p, mmu-miR-448-3p, mmu-miR-449a-5p, mmu-miR-449b, mmu-miR-449c-5p, mmu-miR-450b-3p, mmu-miR-466a-3p, mmu-miR-466a-5p, mmu-miR-466d-3p, mmu-miR-466d-5p, mmu-miR-466e-3p, mmu-miR-466e-5p, mmu-miR-466f, mmu-miR-466f-3p, mmu-miR-466h-3p, mmu-miR-466h-5p, mmu-miR-466i-3p, mmu-miR-466i-5p, mmu-miR-466j, mmu-miR-466k, mmu-miR-466l-3p, mmu-miR-466l-5p, mmu-miR-466m-3p, mmu-miR-466m-5p, mmu-miR-466n-3p,
mmu-miR-466n-5p, mmu-miR-466o-3p, mmu-miR-466p-5p, mmu-miR-467f, mmu-miR-467g, mmu-miR-470-5p, mmu-miR-495-3p, mmu-miR-497a-5p, mmu-miR-503-5p, mmu-miR-511-3p, mmu-miR-511-5p, mmu-miR-5113, mmu-miR-5119, mmu-miR-5121, mmu-miR-5125, mmu-miR-5127, mmu-miR-5128, mmu-miR-5135, mmu-miR-532-3p, mmu-miR-539-5p, mmu-miR-541-5p, mmu-miR-542-3p, mmu-miR-568, mmu-miR-582-3p, mmu-miR-615-5p,
mmu-miR-665-3p, mmu-miR-668-3p, mmu-miR-669b-5p, mmu-miR-669d-5p, mmu-miR-669e-5p, mmu-miR-669f-3p, mmu-miR-669i, mmu-miR-669j, mmu-miR-669m-3p, mmu-miR-669m-5p, mmu-miR-674-5p, mmu-miR-691, mmu-miR-692, mmu-miR-696, mmu-miR-703, mmu-miR-706, mmu-miR-708-5p, mmu-miR-709, mmu-miR-712-5p, mmu-miR-713, mmu-miR-717, mmu-miR-741-3p, mmu-miR-743a-3p, mmu-miR-743b-3p, mmu-miR-758-3p,
mmu-miR-759, mmu-miR-760-3p, mmu-miR-7a-5p, mmu-miR-7b-5p, mmu-miR-804, mmu-miR-873a-5p, mmu-miR-875-5p, mmu-miR-883a-5p, mmu-miR-883b-5p, mmu-miR-9-5p, mmu-miR-96-5p
